Structure: ABalaaapal
Species: Caenorhabditis elegans
Database: WormBase anatomy annotations
Description: embryonic cell
Identifier: WBbt:0006473
Parent terms: is a embryonic cell

Genes expressed here (3):
- egl-18 (Putative transcription factor egl-18): WBPaper00004833
- elt-6 (Transcription factor elt-6): WBPaper00004833
- hcp-3 (Histone H3-like centromeric protein hcp-3): uncertain, WBPaper00005281
